Organism: Homo sapiens
Source: Harmonizome dataset Pathway Commons Protein-Protein Interactions
Set type: interacting protein
Association: protein-protein associations from low-throughput or high-throughput protein-protein interaction data
Measurement: association by data aggregation

Genes (1376):
AAK1 ABCA1 ABCA9 ABCB1 ABCF1 ABCF3 ABRA ACACA ACACB ACIN1 ACOT8 ACOX1 ACTB ACTC1 ACTL6A ACTN4 ACTR1A ACTR2 ADAMTS20 ADNP AFG2A AFG2B AGK AGPAT1 AGRN
AHCYL1 AHNAK AHNAK2 AIFM2 AIMP1 AIMP2 AJAP1 AKAP8 AKAP8L ALB ALDH3A2 ALPK3 ALYREF AMOT ANAPC1 ANAPC2 ANAPC7 ANLN ANXA11 ANXA2 ANXA7 AP1B1 AP2A1 AP3B1 AP4B1
APBB1IP APEX1 API5 APOB AQR ARAP1 ARCN1 ARF4 ARF5 ARFGAP1 ARFGEF2 ARFIP1 ARG1 ARGLU1 ARHGEF1 ARHGEF2 ARID1A ARID2 ARID4B ARID5B ATAD3B ATM ATP5F1A ATP5F1C ATP5PO
ATP6V1D ATR ATRX AURKA AURKB AZGP1 AZI2 BABAM1 BAG2 BAHCC1 BARD1 BAZ1A BCAP31 BCAS2 BCL7C BCLAF1 BICRA BID BLM BLMH BMP2K BMS1 BPTF BRCA1 BRD10
BRD2 BRD4 BRD7 BRD8 BRIX1 BRWD1 BTAF1 BUB1 BUB1B BUB3 BZW1 BZW2 C4A CA2 CABIN1 CACNA1G CAD CALCOCO2 CALD1 CAMK2D CAMK2G CAMKK2 CAND1 CAPG CAPZA1
CARD10 CASP14 CAT CAVIN3 CBFB CCM2L CCNB1 CCNT1 CCT2 CCT3 CCT4 CCT5 CCT6A CCT7 CCT8 CDC16 CDC20 CDC23 CDC26 CDC27 CDC42EP1 CDC5L CDC73 CDK1 CDK12
CDK3 CDK5RAP2 CDK9 CDKN2AIP CDV3 CENPV CEP170 CEP55 CFAP91 CFL1 CHAF1B CHD1L CHD3 CHD4 CHD7 CHD8 CHEK1 CHEK2 CHERP CHRAC1 CKAP4 CKAP5 CLASP1 CLEC11A CLINT1
CLOCK CLP1 CLPX CLSTN1 CLTC CNOT1 CNOT10 CNOT11 CNOT12 CNOT3 CNOT4 CNTN5 COL8A1 COPA COPB1 COPB2 COPG1 COPG2 COPS3 COPS5 COPS6 CPNE3 CPNE7 CPSF1 CPSF2
CPSF3 CPSF4 CPSF7 CROCC CS CSE1L CSF1 CSK CSMD2 CSNK2A1 CSTA CSTF3 CTBP1 CTCF CTNNA1 CTNND1 CTR9 CTTN CUL1 CWC15 CYBA CYP2U1 DACT1 DARS1 DAXX
DCD DCLRE1B DCLRE1C DCTN1 DCTN2 DDB1 DDR1 DDX1 DDX17 DDX19A DDX19B DDX21 DDX23 DDX24 DDX39A DDX39B DDX3X DDX41 DDX42 DDX46 DDX47 DDX5 DDX51 DDX6 DEK
DENND3 DENND6B DEPDC7 DHX15 DHX58 DHX8 DHX9 DIAPH1 DIAPH3 DIDO1 DIMT1 DIP2B DIRAS2 DLAT DLST DMAP1 DNAH8 DNAJA1 DNAJB1 DNAJB12 DNAJB5 DNAJB6 DNAJC10 DNAJC13 DNM1L
DNM2 DNTTIP1 DOCK1 DOCK2 DOCK5 DOCK8 DPF2 DPM1 DRG1 DSC1 DSG1 DSP DST DTYMK DUSP15 DYNC1H1 DYNC1I2 DYNC1LI1 DYNC1LI2 DYNLL1 DYNLRB1 EBNA1BP2 ECT2 EDC4 EEA1
EED EEF1A1 EEF1D EEF1G EEF2 EEFSEC EFTUD2 EGFR EHD1 EHD4 EHHADH EHMT1 EHMT2 EIF2B4 EIF2D EIF2S1 EIF2S2 EIF2S3 EIF3A EIF3B EIF3C EIF3E EIF3F EIF3G EIF3H
EIF3I EIF3L EIF4A1 EIF4A2 EIF4A3 EIF4B EIF4G2 EIF5B ELAVL1 ELF2 ELFN1 ELP1 EMD ENAH EP300 EP400 EPB41L3 EPC1 EPPK1 EPRS1 EPS8L2 ERAL1 ERBIN ERCC1 ERCC6L
ERP44 ESRRA ETF1 ETV3 ETV6 EWSR1 EXOC1 EXOC2 EXOC3 EXOC4 EXOC5 EXOC7 EXOSC1 EXOSC10 EXOSC6 FAF1 FAF2 FAM117B FANCD2 FANCI FANCM FARSA FASN FASTKD1 FBXO45
FBXO6 FECH FEN1 FER FERMT1 FERMT3 FHOD1 FIP1L1 FLG2 FLNA FLNB FLNC FN1 FOSL2 FOXC2 FRMD6 FRMPD4 FUBP1 FUS FYTTD1 FZD10 FZR1 G3BP2 GABRR1 GAK
GANAB GAPDH GATAD2A GATAD2B GCN1 GEMIN2 GEMIN4 GEMIN5 GEMIN6 GFPT1 GIGYF2 GINS2 GLUD1 GMPS GNA14 GNAS GNB3 GNL3 GOLGA2 GOLGB1 GPR158 GPRC5A GPS2 GRPEL1 GSDME
GSK3A GSK3B GSPT1 GTF2I GTF3C1 GTF3C2 GTF3C3 GTF3C4 GTF3C5 GTPBP1 GTPBP4 GTSE1 GULP1 H1-1 H1-10 H1-3 H2AC4 H2AX H2AZ1 H2BC14 H2BC7 H3-3A H4C6 HADHB HAUS7
HAX1 HBS1L HCFC1 HCFC2 HDAC1 HDAC2 HDAC5 HDAC6 HDLBP HEBP1 HELLS HERC2 HIC2 HIP1R HIRA HK1 HLTF HMGB1 HMGB2 HMGB3 HNF4A HNRNPA0 HNRNPA1 HNRNPA2B1 HNRNPA3
HNRNPAB HNRNPC HNRNPCL1 HNRNPD HNRNPDL HNRNPF HNRNPH1 HNRNPK HNRNPL HNRNPM HNRNPR HNRNPU HNRNPUL1 HNRNPUL2 HOXA10 HOXB5 HPF1 HRNR HSD17B4 HSP90AA1 HSP90AB1 HSP90B1 HSPA12A HSPA1B HSPA5
HSPA6 HSPA8 HSPB1 HSPD1 HTATSF1 HUWE1 IARS1 IDS IGF2BP2 IK IKBKE IL16 IL1B ILF2 ILF3 ILK IMMT IMPDH2 INO80E INSM1 INTS1 INTS12 INTS13 INTS3 INTS6
INTS8 IPO5 IPO7 IPO9 IQGAP1 IQGAP2 ITGAL ITGB4 ITPK1 IVNS1ABP JUN JUP KALRN KANK2 KANSL1 KARS1 KAT2A KAT5 KCNG3 KCTD6 KDM1A KEAP1 KHDRBS1 KIAA0319 KIAA0930
KIF11 KIF12 KIF20B KIF21A KIF27 KIF2C KIF4A KIFBP KLB KLF10 KMT2A KMT2D KNL1 KPNA1 KPNA2 KPNA3 KPNB1 KRT1 KRT10 KRT13 KRT14 KRT15 KRT16 KRT17 KRT18
KRT19 KRT2 KRT5 KRT6A KRT6B KRT7 KRT73 KRT77 KRT8 KRT80 KRT9 KTI12 KTN1 LARP1 LARS1 LAS1L LBX2 LCN12 LDHB LDLRAP1 LENG9 LGALS1 LGALS3BP LGALS7B LIMS1
LMNA LMO7 LOX LRP1B LRPPRC LRRC1 LRRC40 LRRC47 LRWD1 LUC7L2 LUZP1 MACF1 MAD1L1 MAGEB10 MAGED1 MAGED2 MAGEE2 MAGI1 MAP1A MAP2K2 MAP2K3 MAP2K4 MAP2K7 MAP3K1 MAP3K11
MAP3K5 MAP3K7 MAP7 MAP7D1 MAPK14 MAPK8 MARK1 MARK2 MARK3 MARK4 MAST4 MATN4 MATR3 MAX MBD2 MBD3 MCF2L2 MCM2 MCM3 MCM4 MCM5 MCM6 MCM7 MCTP2 MDC1
MDM2 MDN1 MED12 MED12L MED16 MED4 MELK MET METTL13 MFHAS1 MIB1 MIDEAS MLF2 MLH1 MLKL MORF4L1 MORF4L2 MPHOSPH9 MPP2 MRE11 MRGBP MRPL14 MRPS14 MRPS21 MRPS26
MRPS31 MRPS34 MRPS35 MRTFA MSH2 MSH3 MSH6 MTA2 MTA3 MTCL3 MTREX MTRF1 MUC3A MUC5AC MVP MYBBP1A MYC MYCBP2 MYH9 MYO15B MYO18A MYO1D MYO6 NACC1 NAIP
NAP1L1 NAT10 NAV3 NBN NCAPD2 NCAPG NCAPH NCOR1 NCOR2 NCSTN NDC80 NELFB NELFCD NET1 NF1 NFATC2 NFIA NFIC NFIL3 NFKB2 NGEF NIBAN2 NIP7 NIPBL NIPSNAP1
NIPSNAP2 NOLC1 NOMO2 NONO NOP2 NOP56 NPC1L1 NPM1 NPR1 NPTX2 NQO2 NR2C2 NR2F1 NR2F2 NR2F6 NRDC NRF1 NRG1 NSD2 NSF NSUN2 NSUN5 NUCLEOLIN NUDC NUDT21
NUF2 NUMA1 NUP107 NUP153 NUP155 NUP37 NUP93 NUP98 OBSCN OLA1 OPHN1 ORC2 ORC3 OSBPL10 OSBPL9 OTUD1 OTUD4 OXSR1 P4HA2 PABPC1 PABPC4 PABPN1 PADI2 PAK1 PAK4
PALD1 PAN2 PARP1 PARP2 PARP4 PARVA PARVB PASK PAXIP1 PBRM1 PCBP1 PCBP2 PCCA PCCB PCF11 PCNA PCNT PDCD6IP PDHA2 PDHB PDLIM4 PDLIM7 PDPK1 PDS5B PELO
PELP1 PFDN2 PFKM PFKP PGAM5 PGD PHF1 PHF20 PHF6 PHGDH PICALM PIK3R4 PIM1 PITX2 PKM PKN1 PKN2 PKNOX1 PKP3 PLA2G4A PLEC PLEKHH1 PLK1 PLOD2 PLRG1
PML PNN POGZ POLD1 POLE POLE2 POLG POLR1A POLR1B POLR1C POLR2A POLR2E POLR3A POLR3D POLR3E POP4 PPA2 PPFIA1 PPIP5K2 PPM1D PPP1CA PPP1R10 PPP2R1A PPP2R1B PPP2R3B
PPP6R3 PRCC PRDM16 PRDX1 PREX2 PRG4 PRKAA1 PRKAA2 PRKAB1 PRKAB2 PRKAG1 PRKAG2 PRKAR1B PRKCA PRKCD PRKDC PRMT1 PRP4K PRPF19 PRPF3 PRPF4 PRPF40A PRPF6 PRPF8 PRR11
PRRC2A PSMA2 PSMA3 PSMA6 PSMA7 PSMB6 PSMC1 PSMC2 PSMC3 PSMC4 PSMC5 PSMC6 PSMD1 PSMD11 PSMD12 PSMD13 PSMD2 PSMD3 PSTPIP2 PTBP1 PTBP2 PTBP3 PUF60 PUM1 PUM2
PURA PWP1 QARS QPCTL RAB11FIP5 RACGAP1 RACK1 RAD18 RAD21 RAE1 RAG1 RALGAPA1 RALY RAN RANBP2 RANBP9 RANGAP1 RARS1 RAVER1 RBBP4 RBBP5 RBBP7 RBBP8 RBFA RBFOX2
RBL2 RBM10 RBM14 RBM15 RBM17 RBM39 RBM4 RBM45 RBM7 RBMX RCN1 RCN2 RCOR1 RECQL5 RFC1 RFC2 RFC3 RFC4 RFC5 RFX1 RFX5 RFX7 RIF1 RIMS2 RING1
RINT1 RIOK1 RIOX1 RNF130 RNF17 RNF2 RNF32-DT RNF8 ROCK2 RPA1 RPA2 RPA3 RPL10 RPL10A RPL11 RPL12 RPL13 RPL13A RPL14 RPL15 RPL17 RPL18 RPL18A RPL19 RPL22
RPL23 RPL23A RPL24 RPL26 RPL26L1 RPL27 RPL3 RPL30 RPL31 RPL36 RPL4 RPL5 RPL7 RPL7A RPL8 RPLP0 RPN1 RPN2 RPP30 RPRD2 RPS10 RPS11 RPS12 RPS13 RPS14
RPS15A RPS16 RPS17 RPS18 RPS19 RPS2 RPS20 RPS21 RPS23 RPS24 RPS25 RPS26 RPS27 RPS27L RPS28 RPS3 RPS3A RPS4X RPS5 RPS6 RPS6KA1 RPS6KA3 RPS6KA4 RPS6KA6 RPS6KB2
RPS7 RPS8 RPS9 RPSA RRBP1 RRM1 RRM2B RRP1B RSL1D1 RTCB RUNX1 RUNX2 RUVBL1 RUVBL2 RXRB S100A8 SACK1H SACS SAMD9L SAP130 SART1 SBNO2 SCAF8 SCRIB SCYL2
SDF4 SDHA SEC11C SEC13 SEC16A SEC23A SEC23B SEC24C SEC31B SEC61A1 SEH1L SENP3 SEPTIN7 SEPTIN9 SERBP1 SERPINB12 SERPINH1 SET SETX SF3A1 SF3A2 SF3A3 SF3B1 SF3B2 SF3B3
SF3B4 SFI1 SFPQ SGO2 SH3RF1 SHANK2 SHC1 SHE SHMT2 SHOC2 SHROOM3 SIK2 SIK3 SIN3A SIN3B SIPA1L1 SIPA1L3 SIRT1 SIRT7 SKP2 SLC25A10 SLC25A6 SMARCA1 SMARCA2 SMARCA4
SMARCA5 SMARCAD1 SMARCB1 SMARCC1 SMARCC2 SMARCD1 SMARCE1 SMC1A SMC2 SMC3 SMC4 SMC6 SMCHD1 SMN2 SMTN SMYD4 SNAPC4 SND1 SNRNP200 SNRNP40 SNRNP70 SNRPA SNRPA1 SNRPB2 SNRPD1
SNRPD2 SNRPD3 SNRPE SNRPF SNUPN SNW1 SNX12 SNX19 SNX2 SP1 SP3 SPATA31H1 SPEN SPO11 SPR SPRYD3 SPTAN1 SPTBN1 SQOR SQSTM1 SREK1 SRP14 SRP19 SRP54 SRP68
SRP72 SRRM1 SRRM2 SRSF1 SRSF11 SRSF2 SRSF3 SRSF4 SRSF5 SRSF6 SRSF7 SSBP1 SSUH2 SSX2IP ST6GALNAC6 STAB1 STAG1 STAG2 STAT3 STK10 STK24 STK3 STK33 STK4 SUB1
SUCLG1 SUCLG2 SUGT1 SUMO1 SUMO2 SUPT16H SUPV3L1 SURF4 SYK SYMPK SYNCRIP SYNE1 TAF1 TAF12 TAF15 TAF2 TAF5L TAF9 TANC2 TANK TAOK1 TARDBP TBK1 TBL1XR1 TBL2
TCEAL1 TCEAL2 TCEAL4 TCP1 TDG TENM2 TERF1 TERF2 TERF2IP TEX10 TEX2 TFAP4 TFCP2 TFCP2L1 TGM3 THAP1 THOC1 THOC2 THRAP3 THYN1 TIAL1 TIMM50 TINF2 TLN1 TLN2
TMEM131L TMOD3 TMPO TMPRSS11A TNFAIP2 TNFRSF18 TNIK TNK1 TNK2 TNPO1 TNR TNS2 TOPBP1 TOX4 TP53 TP53BP1 TPH1 TPP1 TPR TPX2 TRABD2A TRAK1 TRAP1 TRIM21 TRIM28
TRIP12 TRIP13 TRMT1L TRPM1 TRRAP TRUB1 TSG101 TTF2 TTK TTN TUBA1B TUBA1C TUBA3E TUBA4A TUBB TUBB1 TUBB3 TUBB4B TUBB6 TUBG1 TUBGCP2 TUBGCP3 TUBGCP4 TUFM TWF1
TXN U2AF1 U2AF2 U2SURP UBA1 UBA5 UBA52 UBC UBE2M UBE2N UBE2Q1 UBE2S UBL4A UBN1 UBP1 UBR5 UBTF UCHL5 UHRF2 ULK3 UMPS UNC45A UPF1 UPF2 UQCRFS1
USF2 USO1 USP10 USP11 USP24 USP36 USP39 USP4 USP42 USP48 USP53 USP7 UTRN VASP VIM VPS33A VPS33B VPS36 VPS51 VRK1 WAPL WDFY3 WDR18 WDR33 WDR5
WDR77 WIPF1 WIZ WRN WRNIP1 XIAP XKRX XPO1 XPO5 XPO6 XPOT XRCC4 XRCC5 XRCC6 XRN2 XYLT1 YAE1 YAF2 YBX1 YBX3 YEATS2 YEATS4 YLPM1 YTHDC2 YWHAE
YWHAG YWHAZ YY1 ZBTB18 ZBTB40 ZBTB7A ZBTB7B ZBTB7C ZC3H18 ZC3H7B ZC3HC1 ZFHX3 ZHX3 ZNF106 ZNF24 ZNF326 ZNF335 ZNF354B ZNF462 ZNF541 ZNF586 ZNF638 ZNF703 ZNF740 ZZEF1
ZZZ3

Gene set: RAD50
RAD50 homolog (S. cerevisiae). The protein encoded by this gene is highly similar to Saccharomyces cerevisiae Rad50, a protein involved in DNA double-strand break repair. This protein forms a complex with MRE11 and NBS1. The protein complex binds to DNA and displays numerous enzymatic activities that are required for nonhomologous joining of DNA ends. This protein, cooperating with its partners, is important for DNA double-strand break repair, cell cycle checkpoint activation, telomere maintenance, and meiotic recombination. Knockout studies of the mouse homolog suggest this gene is essential for cell growth and viability. Mutations in this gene are the cause of Nijmegen breakage syndrome-like disorder.[provided by RefSeq, Apr 2010] (NCBI Entrez Gene Database, 10111)
Link: http://www.ncbi.nlm.nih.gov/gene/10111
